Organism: Homo sapiens
Source: ChEA3 tissue library, fibroblast
Content: genes co-expressed with the factor in samples of this tissue

Co-expressed genes (300):
PRDM13, CDX2, BARHL2, HEY1, E2F6P4, EN2, NKX2-4, POU4F1, PDX1, RHOXF1P3, NKX2-5, RPS2, ESX1, CD207, CA2, AMOT, LBX1, CA8, ZCCHC12, ZNF768, SMIM45, SPINK2, NUP62CL, RADX, HMX1,
SHISA8, RP6-24A23.6, HS6ST2, IRS4, CLEC4F, RPS4X, HOXB9, SPDYC, DUSP15, DADB-110M10.7, XXBAC-BPG32J3.19, RPL39, ZNF703, FOXC1, GBX1, HAPLN2, MAGEB18, PYGL, CYP4F32P, CKMT1B, GPR27, KRTAP19-1, CDC25A, NHLH2, FLT4,
CDC7, DUSP9, TUBBP5, FOXN4, CSPG5, PARP1, RHOXF1P1, TOMM20, SLAIN1, BCOR, RNF138, OLIG1, RHOXF1, IGLVIVOR22-1, CRYGD, AP000936.1, PRSS30P, CBY2, GPR50, DHFR, CSNK1E, RBM11, GSTM3P1, EEF1G, EXO1,
H1-0, RPL41P2, MAGEB2, RAC3, NUP133, RPL4, FOXRED2, CKMT1A, RPS15AP9, RPL36A, TSC22D3, BEX2, RP11-214N15.5, TAS2R2, HELT, CYCSP48, RPL34P33, RP11-126D17.1, AGTR2, TRAV19, RP11-147K6.2, RP11-44N17.1, CEBPA, RP11-538P18.1, KRT8P5,
RP11-305L7.5, GAPDHP29, PGAM1P2, AC006445.6, COQ8A, RP11-452K20.1, CTB-85P21.1, RPL36AP6, PGK1P2, POTEKP, PKLR, RP11-272G22.2, EMD, OLIG2, HDAC1, PKMP4, RP11-1029M24.1, RP11-364B14.3, PTP4A1P2, AC099535.4, SLC44A5, RP11-313E4.1, RPS7P6, CCDC117, RPSAP11,
DIPK1B, PROK2, GAPDHP44, HOXD10, RPL17P51, RPSA, RP11-543B16.2, SUMO1P1, BMP7, RACK1, RP11-30K9.7, PLS3, SCML1, RPL29, EEF1A1P24, RPRD1A, RP11-388B24.4, HMGA1P6, DMRT3, CTC-260E6.2, RP11-296A18.5, ALDH5A1, GAPDHP63, CDT1, RP4-580O19.2,
AK2, RP11-229A12.2, RPSAP28, ZNF711, RP11-104D3.2, RPS8P6, CEBPG, AC004854.5, MAZ, CTC-448F2.3, ZNF24, MZT1, NUS1P4, TUBB8P6, AHCYP5, RPL7P5, ACTR3P3, GNAI2P1, RP11-8J9.5, RP11-343B5.1, HPRT1P2, FAM199X, USP1, PRRT4, AC068137.13,
TBPL2, MYL6P2, KLHL14, RPS4XP21, DPP3P1, CA3, TP73, RPS15AP25, RP11-204K16.1, RP11-252C24.2, LBR, ZBTB33, MNX1, RP11-615I2.3, CTD-2313D3.1, TMEM74B, ADCK2, EZHIP, VDAC2P2, ALDOAP1, CNN2P10, SOWAHA, EEF1A1P7, ZNF664, AC092573.2,
DPYSL5, RP4-803A2.1, RPS6, MAPK15, HPCAL4, NCBP2L, FCF1P6, FTH1P5, MYO3A, GPC3, EIF4A1P6, GLO1, CKB, CYP4F9P, LRATD2, AC114755.4, RPA2, RP11-28P17.3, TAF5L, PAN2, RP11-369G6.2, PSMD8P1, PPP1R8, PRR14, HOOK1,
AMBN, BTF3P9, HOXC13, KHDRBS1, PHF10, PRKAR1AP1, AD000091.3, SNX10, PHB1P10, DACH1, HNRNPA3P2, EMX1, NRARP, CYCSP33, MEMO1P3, RANP8, MAGEA2B, MIEF1, NUP210, RPL24, CALCB, CNPY1, PNMA8A, SYNGR4, SDC4P,
MAPK8IP2, CTD-2122P11.1, VTA1P2, RP5-862P8.2, RPS4XP10, NUP205, LRFN1, DARS2, AC009413.2, NKRF, RP11-307I14.2, RPL17P20, TCEA1P3, HMGN1, RPL39P5, RFC5, RPS4XP17, RP11-536C10.11, LA16C-60H5.7, COCH, PRR13P4, COX5BP1, ZBBX, GJA6P, RP11-672L10.5,
RBBP4, ASS1P6, HNRNPA1, RPS7, HES4, RPL3, YARS1, H2BW1, RPS2P5, LHX6, SERBP1, MST1, RBBP7, OBI1, LIN9, RPS18, RP11-467N20.7, UBBP1, LONRF3, DENND11, C2orf72, SHC1P1, COL2A1, CTD-2538A21.1, MAP7D2

Transcription factor: HOXD13 (homeobox D13)
